hyperosmotic response
Homo sapiens, Harmonizome dataset GO Biological Process Annotations 2025

Any process that results in a change in state or activity of a cell or an organism (in terms of movement, secretion, enzyme production, gene expression, etc.) as a result of detection of, or exposure to, a hyperosmotic environment, i.e. an environment with a higher concentration of solutes than the organism or cell. (Gene Ontology, GO_0006972)

Link: http://amigo.geneontology.org/amigo/term/GO:0006972
Set type: biological process
Association: gene-biological process associations from curated gene annotations
Measurement: association by literature curation

Genes (13):
ARHGEF2, EPX, ICOSLG, MINDY4, NFAT5, NINJ1, OXSR1, RCSD1, STK39, TLR3, WNK1, WNK3, YBX3
